# Ston2

Organism: Mus musculus
Source: miEAA, miRTarBase mature

microRNAs (20):
mmu-miR-431-5p, mmu-miR-1195, mmu-miR-10b-5p, mmu-miR-466i-3p, mmu-miR-1927, mmu-miR-339-5p, mmu-miR-466m-3p, mmu-miR-709, mmu-miR-1199-5p, mmu-miR-706, mmu-miR-3089-5p, mmu-miR-466o-3p, mmu-miR-665-3p, mmu-miR-466f-3p, mmu-miR-3082-5p, mmu-miR-804, mmu-miR-669e-5p, mmu-miR-10a-5p, mmu-miR-3109-3p, mmu-miR-694
